Transcription factor: ZNF316 (zinc finger protein 316)
Species: Homo sapiens
Database: ChEA3 tissue library, upper GI
Content: genes co-expressed with the factor in samples of this tissue

Co-expressed genes (300):
OPLAH, E2F4, ZBTB45P2, SELENON, CDK3, TBC1D14, NEURL4, H2BP2, ACTG1P3, ARHGEF25, NUTM2A, PPP1R9B, GALNT2, RP11-274B21.2, WDR81, NUTM2B, CSPG4P10, HCG4P7, RIOX1, SLCO4A1, ACTG1P10, LGALS9C, FAM91A1, TBC1D3B, SKOR1,
BEND3P3, KRT8P46, KIAA0040, TMEM61, RP11-611O2.3, MAZ, AC068279.3, ZBTB45P1, FBXL19, RAB1B, IL9RP3, OS9, ZBTB32, MLEC, GAPDHS, RP11-77K12.5, FDPSP7, YAP1, TTC36, AC093724.2, CYP27B1, NBEAP3, ASS1P1, IFNWP19, UHRF2P1,
NUMA1, NDUFV2P1, RP11-496I2.5, GUCY2C, POLDIP2, SPDYE2B, RP11-250H24.2, SYNM, AC130709.1, KRT18P7, RP11-123K3.4, RP11-815J4.6, HCG9P5, LGALS9B, PDXDC1, AF011889.5, CTB-75G16.1, CYP4F2, CICP16, CDRT15P1, ZNF410, LMOD1, CPSF1P1, FAM91A3P, LDHAL6B,
PCBP2, RP11-27I1.4, C6orf47, MT1X, RP11-508N22.9, C1QTNF3-AMACR, ULK4P2, HMGN2P28, TUBA3D, TRIM17, SPDYE2, SLC45A4, LRRC37A15P, RBBP4P2, NDRG2, MYADML2, CTD-2575K13.6, RP11-752G15.4, CHRM1, OR5E1P, RP11-453E17.3, HNRNPA1P7, SH3BP1, PHB1P9, GPR78,
HMCN2, CYP4F23P, LA16C-60H5.7, DUXAP8, RP3-465N24.5, CSAG3, NLRP3P1, CDRT15, SPDYE18, PDPK2P, MALL, TRIOBP, TP53TG3D, BMS1P3, BMS1P7, PRSS51, RP11-495P10.10, RP11-346M5.1, IGHE, FMO2, RP11-1280N14.3, RP11-50E11.2, AC027682.1, AL589743.1, RP11-419C5.2,
ZNF337, MAL2, CTC-250P20.2, RP11-343C2.9, BCR, RP11-723O4.3, CSPG4P11, RNF186, KRT18P60, UBE2L4, RNF2P1, ENPP7P4, CATSPERZ, IGKV3OR2-268, CTD-2331H12.5, SPTLC1P1, PTPRQ, CALML3, RP11-73B2.6, EIF4BP2, SIGLEC6, ALDH3B2, RP11-55J15.2, CTC-471F3.5, UBE2L2,
ARMC5, AC010547.9, RP11-274B21.13, HCG22, CYP4F25P, UOX, CICP4, HPD, XXBAC-BPG181B23.6, HAPSTR1, VIPR1, NBPF7P, NUP210P3, RP11-262H14.11, AP002884.2, RP11-100G15.12, GS1-259H13.13, PRR13P1, MED28P7, FKBP4, SNX18P26, AC092835.2, FAM25BP, AGAP13P, MRPS6P2,
RP11-10K17.3, TSSK2, CTD-2547E10.6, PCBP2P1, TSSK1B, VWFP1, TRPM5, RPL23AP1, RP11-236F9.2, RP11-211N8.3, CPO, RP11-403P17.5, RP11-23J9.7, AC012501.3, GRIFIN, RP11-690I21.3, C3orf80, RP5-1065J22.4, RP11-885B4.2, TPBGL, RASA4DP, RP11-392E22.5, AC096579.13, TUBA3E, MYLK2,
SFTA3, TRGV5, KRT37, RP11-141C7.5, YTHDF3, TUBB8B, CCDC85C, CH17-478G19.2, RP11-69H7.2, OR2C3, GPR79P, CD101, AL450992.6, ST3GAL1P1, RP11-106M3.2, RP11-505K9.4, GLUD1P6, XXBAC-BPG32J3.20, AC010642.2, ADAM21, CSPG4P13, RP11-84A14.6, KRT8P47, CLDN34, RP11-192N10.2,
MYL9, RNF126P1, KCNK4, SAA2-SAA4, IGKJ2, ZNF705EP, IGKJ4, TRGV2, KRTAP5-2, RP5-1173I20.1, RP11-369J21.13, RAB40AL, IGKJ1, ACOT6, SP140, RP11-403F21.4, C5orf67, OR5BK1P, TTN, LDC1P, SIGLEC22P, RP11-404P21.9, RP11-403I13.9, SAA4, RP4-669L17.8,
AC018804.6, OR6E1P, IFITM4P, RP11-303G3.6, CSPG4P5, OR1H1P, RP11-58C22.1, ANKRD20A17P, OR8T1P, CYP4A26P, AQP2, RP11-119D9.4, TRBV27, AC003958.1, KRT41P, CTD-2285G11.1, PPP1R2P1, SUN2, MAFIP, GCSHP3, AC007272.3, RPL29P23, PDZK1P1, WHR1B, RP11-645C24.4,
RP11-1221G12.2, RP11-1036E20.7, RP11-618P13.1, RP11-23J9.6, RP3-511B24.5, HSD3BP5, AC004381.8, DDIT4L, AP005242.1, RP11-119F19.4, OR52V1P, FAM25C, HHATL, RP11-96A1.4, IMPA1P1, MT1DP, CTD-2313N18.7, DPPA2P4, NBPF5P, RP11-702H23.2, RP11-231I13.2, RP11-15B24.3, CAMTA2, AC243587.1, HMGN2P5
